Organism: Drosophila melanogaster
Source: Alliance of Genome Resources disease annotations
Evidence codes: IEA electronic annotation

Associated genes (2):
- Ho (Heme oxygenase): marker via orthology, IEA based on Hmox1 (Rno)
- Nos (Nitric oxide synthase): marker via orthology, IEA based on Nos3 (Rno)

Disease: hepatopulmonary syndrome
A syndrome characterized by the clinical triad of advanced chronic liver disease, pulmonary vascular dilatations, and reduced arterial oxygenation (HYPOXEMIA) in the absence of intrinsic cardiopulmonary disease. This syndrome is common in the patients with LIVER CIRRHOSIS or portal hypertension (HYPERTENSION, PORTAL).
Identifier: DOID:900
Synonyms: hepato pulmonary syndrome; hepato-pulmonary syndromes; hepatopulmonary syndromes
Parent terms: is a syndrome; is a liver disease; is a lung disease
